voltage-gated sodium channel activity involved in SA node cell action potential (GO:0086063)
Homo sapiens, miEAA, GO Annotations indirect mature

microRNAs (1):
hsa-miR-192-5p
